Organism: Homo sapiens
Source: Enrichr library CellMarker 2024
Set type: marker genes of a cell type
Resource: http://bio-bigdata.hrbmu.edu.cn/CellMarker/

Genes (218):
IDH3A, CD74, ECI2, SEMA4F, FBXW4, DAZL, ANP32B, CFAP53, EZHIP, HOXA3, GLIPR1L2, MGMT, WIPF3, ARL6IP4, MCRS1, CCND1, DPCD, WASF3, HAGH, PRXL2A, CST6, ATOX1, TMEM97, TLL2, SLC25A1,
FAM216A, TUBB2B, MAP7D3, NEXN, ATP6V1D, REEP1, CYP26A1, SELENOM, SESN3, SPOCK3, ACTN2, AGBL5, GALK1, NMU, GPATCH11, RRAGD, TCEAL4, MEIS1, H2AC25, AKAP11, GLRX2, CFI, SIGMAR1, PDSS2, NDUFV3,
FBXO9, PRDX5, DERL3, PAX6, PMM1, CCDC74B, LRMDA, NOL12, SMC1B, SAP25, VAMP5, AAMDC, CMTM7, HMGN2, SERPINE2, SEL1L, RNMT, DTD1, B3GALNT1, MXD4, B2M, DNM1L, CDKN3, IL17RD, CDKN2D,
TXLNB, NNAT, PDS5B, JAK1, RARG, PDCL2, COX7A1, POLR2D, ENC1, GNS, SIX1, FAM76A, LY6G5C, ARID4A, LEF1, PIN1, ADA, DGUOK, CFAP221, LBR, SDF2L1, FBN2, MAP3K11, MUC1, PTOV1,
PBK, HINT2, SPTBN2, TSPYL2, FAM133A, SCN11A, ASB9, NUDT8, MMAB, DOCK8, LTBP2, TTC21B, VPS13C, SPATS2L, PSME1, KRCC1, HMGB1, KBTBD13, USP11, MPST, FDFT1, SCML2, ELOVL2, PTPRU, PPID,
TMEM52, DLK1, DDX24, MYG1, RPGRIP1, RAB40B, SIGIRR, NT5DC2, REC8, FAM114A1, SKAP2, IKZF5, TUBA3D, DCTN4, DNMT1, HTATSF1, PIGT, TSTD1, RFX5, FST, DUSP9, PRTG, TCF7L2, SULT2B1, OBSL1,
DNAJC4, CNP, ABHD14A, MDK, ANHX, NGRN, DCTN3, BID, STRA8, FBXO15, SCCPDH, LUZP4, PAM, TMSB15A, PELI2, NMT2, SYTL1, TOP1MT, DKC1, CALCOCO2, PER3, HOXB7, STK24, TMEM98, NPY,
AFF3, HBQ1, UROS, KLHDC9, MYO1F, ESX1, BLOC1S1, CCNO, CTRL, NME5, MPP1, CHMP2A, CFAP97, MAP1LC3B, SLC12A2, SLC20A1, ZGLP1, PEA15, CST3, CPE, COTL1, HOXA5, PDE6B, YPEL1, EPB41L5,
GPX4, SLC25A14, TRMT10A, MICA, CDK2AP1, RFX6, KDM1B, HOXB5, CASP7, CD24, MEIS2, KLC1, CRABP2, PCDH11X, BLVRA, PABPC4, UBE2T, PRADC1

Gene list: Retinoid Acid Signaling-Responsive Fetal Germ Cell Fetal Gonad Human
